Organism: Mus musculus
Source: miEAA, GO Annotations indirect mature

microRNAs (18):
- mmu-let-7b-5p
- mmu-miR-124-3p
- mmu-miR-136-5p
- mmu-miR-15a-5p
- mmu-miR-181a-5p
- mmu-miR-190a-5p
- mmu-miR-24-3p
- mmu-miR-26a-5p
- mmu-miR-297a-5p
- mmu-miR-297b-5p
- mmu-miR-297c-5p
- mmu-miR-3078-5p
- mmu-miR-466d-5p
- mmu-miR-466i-5p
- mmu-miR-466k
- mmu-miR-466l-5p
- mmu-miR-694
- mmu-miR-742-3p

microRNA set: ligand-gated ion channel signaling pathway (GO:1990806)
